# autosomal recessive nonsyndromic deafness 7

Organism: Drosophila melanogaster
Source: Alliance of Genome Resources disease annotations
Evidence codes: IEA electronic annotation

An autosomal recessive nonsyndromic deafness that is characterized by prelingual onset with severe to profound, stable hearing loss and has material basis in mutation in the TMC1 gene on chromosome 9q21.

Associated genes (1):
- Tmc (Transmembrane channel-like): implicated via orthology, IEA based on TMC1 (Hsa), Tmc1 (Mmu)

Identifier: DOID:0110520
Synonyms: autosomal recessive deafness 11; autosomal recessive deafness 7; AUTOSOMAL RECESSIVE NONSYNDROMIC HEARING LOSS 7; DFNB11; DFNB7
Parent terms: is a autosomal recessive nonsyndromic deafness
